Organism: Caenorhabditis elegans
Source: WormBase development annotations

Genes expressed at this stage: WBPaper00040986 (56):
ceh-16, cnd-1, unc-130, ceh-6, C25D7.10, elt-6, ama-1, lin-39, tps-2, madf-10, dsl-1, tbx-8, alr-1, nhr-49, sdz-28, ges-1, zip-8, ceh-41, C50F7.5, swsn-7, nhr-23, fkh-4, saeg-2, egl-5, nhr-25,
attf-4, elt-1, cdc-5L, dhhc-10, egl-27, R144.3, nhr-171, glp-1, nhr-69, rbm-26, pgp-3, mab-5, lin-26, die-1, pal-1, lsy-27, mnm-2, eor-1, gadr-1, nfyb-1, cep-1, ttx-3, myrf-2, nhr-68, moe-3,
sup-37, ceh-43, rad-54.L2, ceh-21, pha-4, F21D5.9

Life stage: 548 min post first-cleavage Ce
The time period encompassing the 548th minute post first cleavage at 20 Centigrade with respect to Sulston's lineage tree.
Identifier: WBls:0000659
Parent terms: is a occurrent; is a C. elegans life stage occurring during 3-fold embryo; part of 3-fold embryo Ce
